# positive regulation of neutrophil migration

Organism: Macaca mulatta
Source: Gene Ontology annotations
Aspect: biological process
Evidence codes: IEA electronic annotation; ISS sequence or structural similarity

Any process that activates or increases the frequency, rate or extent of neutrophil migration.

Genes annotated directly (2):
- MRGPRX2 (MAS related GPR family member X2): involved in, ISS
- NCKAP1L (NCK associated protein 1 like): involved in, IEA

Further genes annotated to more specific terms (22):
- DAPK2 (death associated protein kinase 2)
- C5AR1 (complement C5a receptor 1)
- CAMK1D (calcium/calmodulin dependent protein kinase ID)
- CCL19 (C-C motif chemokine ligand 19)
- IL23A (interleukin 23 subunit alpha)
- ADAM8 (ADAM metallopeptidase domain 8)
- CD99 (CD99 molecule)
- THBS4 (thrombospondin 4)
- PERP (p53 apoptosis effector related to PMP22)
- DNM1L (dynamin 1 like)
- MOSPD2 (motile sperm domain containing 2)
- LOC106995376 (CD99 antigen)
- MDK (midkine)
- C3AR1 (complement C3a receptor 1)
- CD74 (CD74 molecule)
- CCL21 (C-C motif chemokine ligand 21)
- C1QBP (complement C1q binding protein)
- MCU (mitochondrial calcium uniporter)
- XG (Xg glycoprotein)
- RAC2 (Rac family small GTPase 2)
- CCR7 (C-C motif chemokine receptor 7)
- RAC1 (Rac family small GTPase 1)

Identifier: GO:1902624
Synonyms: up regulation of neutrophil migration; up-regulation of neutrophil migration; upregulation of neutrophil migration
Parent terms: is a positive regulation of leukocyte migration; is a regulation of neutrophil migration
Regulates: positively regulates neutrophil migration
Child terms with annotated genes: positive regulation of neutrophil chemotaxis (19); positive regulation of neutrophil extravasation (5)
